# keratinization

Organism: Xenopus tropicalis
Source: Gene Ontology annotations
Aspect: biological process
Evidence codes: IBA biological aspect of ancestor

The process in which the cytoplasm of the outermost cells of the vertebrate epidermis is replaced by keratin. Keratinization occurs in the stratum corneum, feathers, hair, claws, nails, hooves, and horns.

Genes annotated directly: involved in, IBA (16):
krt78.4, krt78.6, krt78, LOC105946148, krt80, krt78.2, krt78.7, krt61, krt6b, krt7, krt62, krt78.3, krt78.9, krt59, krt78.5, krt8.2

Identifier: GO:0031424
Parent terms: is a multicellular organismal process; part of keratinocyte differentiation
